Organism: Homo sapiens
Source: miEAA, miRTarBase mature

microRNAs (12):
hsa-miR-4730, hsa-miR-571, hsa-miR-4715-5p, hsa-miR-4467, hsa-let-7b-5p, hsa-miR-3141, hsa-miR-1228-5p, hsa-miR-6809-5p, hsa-miR-6770-3p, hsa-miR-1908-5p, hsa-miR-663a, hsa-miR-6787-5p

microRNA set: AFG1L
